# renal tubule development

Organism: Sus scrofa
Source: Gene Ontology annotations
Aspect: biological process
Evidence codes: IEA electronic annotation

The progression of the renal tubule over time from its formation to the mature form. A renal tubule is a tube that filters, re-absorbs and secretes substances to rid an organism of waste and to play a role in fluid homeostasis.

Genes annotated directly (1):
- PRICKLE1 (prickle planar cell polarity protein 1): involved in, IEA

Further genes annotated to more specific terms (35):
- AQP1 (aquaporin 1)
- COL4A1 (collagen type IV alpha 1 chain)
- DLL1 (delta like canonical Notch ligand 1)
- FGF1 (fibroblast growth factor 1)
- FOXD1 (forkhead box D1)
- GATA3 (GATA binding protein 3)
- GDNF (glial cell derived neurotrophic factor)
- GREM1 (gremlin 1, DAN family BMP antagonist)
- HES1 (hes family bHLH transcription factor 1)
- HES5 (hes family bHLH transcription factor 5)
- HEYL (hes related family bHLH transcription factor with YRPW motif like)
- HS3ST3A1 (heparan sulfate-glucosamine 3-sulfotransferase 3A1)
- HS3ST3B1 (heparan sulfate-glucosamine 3-sulfotransferase 3B1)
- IRX1 (iroquois homeobox 1)
- IRX2 (iroquois homeobox 2)
- IRX3 (iroquois homeobox 3)
- JAG1 (jagged canonical Notch ligand 1)
- KIF26B (kinesin family member 26B)
- LGR4 (leucine rich repeat containing G protein-coupled receptor 4)
- LHX1 (LIM homeobox 1)
- MEF2C (myocyte enhancer factor 2C)
- NOTCH1 (notch receptor 1)
- OSR1 (odd-skipped related transcription factor 1)
- PAX2 (paired box 2)
- PKD1 (polycystin 1, transient receptor potential channel interacting)
- PKD2 (polycystin 2, transient receptor potential cation channel)
- POU3F3 (POU class 3 homeobox 3)
- SOX9 (SRY-box transcription factor 9)
- TCF21 (transcription factor 21)
- TFAP2B (transcription factor AP-2 beta)
- TMEM59L (transmembrane protein 59 like)
- UMOD (uromodulin)
- WNK4 (WNK lysine deficient protein kinase 4)
- WNT11 (Wnt family member 11)
- WT1 (WT1 transcription factor)

Identifier: GO:0061326
Parent terms: is a tube development; is a epithelium development; part of renal system development
Child terms with annotated genes: renal tubule morphogenesis (27); nephron tubule development (33)
